Impossible syndrome
Homo sapiens, Enrichr library Rare Diseases GeneRIF ARCHS4 Predictions

Set type: genes associated with a disease
Resource: https://www.ncbi.nlm.nih.gov/gene/about-generif

Genes (200):
ABCG2 ACE ACE2 ACSL5 ADAMDEC1 ADGRG7 ADTRP AKR7A3 ALDOB ALPI AMN ANPEP AOC1 APOA4 APOBEC1 B3GALT5 BAIAP2L2 BCL2L15 BTNL3 BTNL8 C11orf86 C17orf78 C1orf115 C1QB CCL15-CCL14
CCL25 CD74 CDC42EP5 CDH17 CDHR2 CDHR5 CDX1 CDX2 CES2 CHP2 CLCA1 CLDN15 CLRN3 CNDP2 CPO CREB3L3 CRYL1 CTSH CUBN CYBRD1 CYP2C18 CYP2J2 CYP4F12 CYP4F2 DEFA5
DEFA6 DGAT1 DHRS11 DMBT1 DPEP1 DPP4 ENPEP ENTPD8 EPCAM EPS8L3 ERICH4 FABP2 FABP6 FAM3B FCGBP FCGRT FUT3 GBA3 GDA GNA11 GPA33 GUCA2A GUCA2B GUCY2C HEPH
HHLA2 HKDC1 HLA-DMA HLA-DMB HLA-DOA HLA-DPA1 HLA-DPB1 HLA-DRA HLA-DRB1 HLA-DRB3 HLA-DRB4 HLA-DRB5 HNF4G HSD11B2 IL22RA1 INAVA ISX ITLN2 KCNJ13 KHK KRT20 LGALS2 LGALS4 LRRC19 LRRC66
MALL MALRD1 MAOA MEP1A MEP1B MGAM MGAM2 MISP MOGAT2 MS4A10 MTMR11 MTTP MUC13 MUC17 MUC3A MYO1A MYO1D MYO7B NAALADL1 NBL1 NHERF4 NLRP6 NR1H4 NR1I2 OAT
OLFM4 OTC PBLD PCK1 PCK2 PEPD PHGR1 PLA2G2A PLB1 PLCB3 PLEKHG6 PLS1 PMP22 PPP1R14D PRAP1 PRR15L PTPRH RBP2 REG3A REG4 RETNLB SCIN SDCBP2 SECTM1 SELENOP
SI SLC10A2 SLC13A1 SLC13A2 SLC15A1 SLC17A4 SLC1A1 SLC23A1 SLC28A1 SLC34A3 SLC36A1 SLC39A5 SLC3A1 SLC46A3 SLC51B SLC5A1 SLC5A12 SLC5A9 SLC6A19 SLC6A20 SLC7A7 SLC7A9 SLC9A3 SMIM24 SMPD3
SMPDL3A SOWAHA SPINK4 SULT1A2 SULT1A4 TCN2 TDP2 TINAG TM4SF20 TM6SF2 TMEM253 TMEM82 TMIGD1 TSPAN8 TUBAL3 UGT1A5 UGT2A3 UGT2B17 UNC5CL USH1C VDR VIL1 VILL XPNPEP2 ZG16
